ZNF699 (zinc finger protein 699)
Homo sapiens, DoRothEA, low-confidence levels D and E

Confidence scale: A (highest, curated) to E (lowest, predicted from motifs or co-expression)

Confidence E, positive mode of regulation (252):
TAOK1, HEATR1, TOPBP1, HERC1, DSTYK, NBPF10, JAK1, SNRNP200, MRPL12, FBXW2, ZKSCAN2, ARID4A, LANCL1, THUMPD1, BECN1, SIN3A, TOP2B, PPIP5K2, PRDM2, UTP23, CHD6, ZSCAN32, STAG1, RNF103, PTCH1,
IREB2, KIFBP, ZNF155, DPP8, GNE, ZBTB6, RASA1, PIK3C3, ITPRIPL2, SMCR8, TPR, ETV3, TMPPE, WRN, ZNF441, KLHL15, ICE1, CBLL1, SCAF8, TSTD2, REST, ZBTB24, HMG20A, GSK3B, LYRM2,
HAUS2, CEBPZ, TUBGCP3, SHPRH, ZNF573, FBXO38, ZXDA, TRIM33, DHX36, IPO9, BOD1L1, NOTCH2NLA, VPS13B, GPATCH8, PRPF8, MIS18BP1, MYSM1, ZKSCAN8, RC3H2, WASF2, KDM3B, M6PR, ZNF45, NF1, TRAPPC11,
PTPRK, RALGAPB, PIAS1, DHX8, ETAA1, ZNF275, SOS2, BLTP1, PCDHGB7, SP1, FHIP2A, DCAF10, ZNF669, BRWD3, AHNAK, NFAT5, DENND4C, OAZ1, ZBTB39, SPTLC1, CHD8, BACE1, NR2C2, SMARCC2, FRS2,
IPO8, KIAA0232, DOCK1, ERCC6L2, NDUFS8, LMBRD2, ZBED6, MED1, TBC1D14, TGFBRAP1, VPS13D, ASH1L, ROCK1, MKLN1, GMFB, PIKFYVE, RIC1, TAF5L, UTRN, NEMF, VCPIP1, KIDINS220, ARFGEF2, WDR44, NPAT,
EXOC8, FBXO11, PCDHGC3, CLPX, RGP1, SDAD1, TIRAP, UBR3, KCTD18, LRRC58, NUDT21, GPR107, DLD, LCOR, UBR5, DNAJC14, BTBD7, CCDC124, ZNF134, CDS2, XRN1, GUK1, ATRN, ZSCAN25, ATXN1L,
KMT2C, LTN1, SECISBP2L, PRRC2B, EEF2K, CHD9, ZC3H13, ZBTB8A, CHAMP1, ZSCAN29, UBE4A, CNOT1, CRYBG3, SEL1L, MAP3K2, ZNF770, SMG6, USF3, KBTBD4, UBXN7, GIGYF2, ZNF805, DYNC1LI2, SUPT16H, FAM168A,
USP34, PCDHGB5, ZNF407, RNF139, GTF3C4, SEC22C, PKN2, UBR2, VIRMA, WDR35, SON, GTF2I, NFATC3, MED23, HECTD1, NOTCH2, DIS3, POLR2B, ZNF264, USP9X, RAD54L2, ZNF354C, KIAA1143, BIRC6, DCP1A,
STK4, KDM5A, CD302, UFL1, KLHL11, TFDP2, XPO4, RNF31, CDC50A, RICTOR, HIPK1, TSSK4, SEC24C, MIB1, DMXL1, ZSCAN12, RECQL, TRIP12, DNAJC24, NDUFA13, SMC3, SLC25A24, TAF1, ATP5F1D, ZNF507,
RNASEH1, EML5, CLTB, ZIK1, VPS13C, ELOB, ALG11, ZNF287, KLHL42, PHC3, USP1, GOLGB1, TRAPPC10, NUP133, RBL2, TMUB1, GOSR1, CELF2, DDB1, ZNF197, MAN1A2, ZNF845, MASP2, RNF38, EP300,
DBR1, SNIP1
